NKRF (NFKB repressing factor)
Homo sapiens, LncTarD

Positively regulated targets (2):
- RIPK1 (receptor interacting serine/threonine kinase 1): Cardiovascular system disease, ceRNA(miR-873), apoptosis process(+); PMID 30188595, 27258785
- RIPK3 (receptor interacting serine/threonine kinase 3): Cardiovascular system disease, ceRNA(miR-873), apoptosis process(+); PMID 30188595, 27258785
